# GO0008483 transaminase activity

Organism: Mus musculus
Source: miEAA, miRWalk GO mature

microRNAs (6):
- mmu-miR-140-5p
- mmu-miR-181a-5p
- mmu-miR-24-3p
- mmu-miR-30e-5p
- mmu-miR-340-5p
- mmu-miR-34b-5p
